Organism: Rattus norvegicus
Source: Gene Ontology annotations
Aspect: molecular function
Evidence codes: IBA biological aspect of ancestor; IDA direct assay; IEA electronic annotation; ISO sequence orthology

Genes annotated directly (2):
- Slc19a1 (solute carrier family 19 member 1): enables, IEA; ISO
- Sting1 (stimulator of interferon response cGAMP interactor 1): enables, IDA PMID:26669264; IBA; IEA; ISO

GO term: 2',3'-cyclic GMP-AMP binding
Binding to 2',3' cyclic GMP-AMP (cGAMP) nucleotide, a cyclic purine dinucleotide that consists of AMP and GMP units cyclized via 2',5' and 3',5' linkages.
Identifier: GO:0061507
Synonyms: 2',3' cGAMP binding; 2',3' cyclic GAMP binding; 2',3'-cGAMP binding; 2',3'-cyclic GAMP binding; 2',5-3',5'-cyclic GMP-AMP binding; c[G(2',5')pA(3',5')p] binding
Parent terms: is a adenyl ribonucleotide binding; is a guanyl ribonucleotide binding; is a anion binding; is a cyclic GMP-AMP binding
